CK syndrome
Danio rerio, Alliance of Genome Resources disease annotations

A lipid metabolism disorder characterized by increased methylsterol levels in cells and cerebrospinal fluid, mild to severe cognitive impairment, seizures, microcephaly, cerebral cortical malformations, dysmorphic facial features, and thin body habitus that has material basis in hemizygous mutation in the NSDHL gene on chromosome Xq28.

Identifier: DOID:0111898
Synonyms: X-linked intellectual disability-microcephaly-cortical malformation-thin habitus syndrome; X-linked mental retardation with thin body habitus and cortical malformation
Parent terms: is a X-linked recessive disease; is a complex cortical dysplasia with other brain malformations; is a microcephaly; is a syndrome; is a lipid metabolism disorder; is a Thinness; is a X-Linked Intellectual Developmental Disorders
Evidence codes: IEA electronic annotation

Associated genes (1):
- nsdhl (NAD(P) dependent 3-beta-hydroxysteroid dehydrogenase NSDHL): implicated via orthology, IEA based on NSDHL (Hsa)
